Organism: Danio rerio
Source: Gene Ontology annotations
Aspect: biological process
Evidence codes: IBA biological aspect of ancestor; IEA electronic annotation

Genes annotated directly (3):
- eif3a: involved in, IBA
- denr (density regulated re-initiation and release factor): involved in, IBA
- mcts1 (MCTS1 re-initiation and release factor): involved in, IBA; IEA

GO term: translation reinitiation
A gene-specific translational control mechanism where the small ribosomal subunit remains attached to the mRNA following termination of translation, then resumes scanning on the same mRNA molecule and initiates again at a downstream start site. Reinitiation depends on de novo recruitment of the ternary complex that is required to recognize the next AUG codon.
Identifier: GO:0002188
Parent terms: is a cytoplasmic translational initiation
